Wounds and Injuries
Mus musculus, miEAA, miRWalk Diseases mature

microRNAs (9):
- mmu-miR-127-3p
- mmu-miR-155-5p
- mmu-miR-15a-5p
- mmu-miR-1a-3p
- mmu-miR-206-3p
- mmu-miR-320-3p
- mmu-miR-494-3p
- mmu-miR-497a-5p
- mmu-miR-9-5p
